Organism: Saccharomyces cerevisiae S288C
Source: Gene Ontology annotations
Aspect: molecular function
Evidence codes: IBA biological aspect of ancestor

Genes annotated directly (1):
- PAC11: enables, IBA

GO term: dynein light chain binding
Binding to a light chain of the dynein complex.
Identifier: GO:0045503
Parent terms: is a protein binding
